Organism: Homo sapiens
Source: Enrichr library Rare Diseases AutoRIF Gene Lists
Set type: genes associated with a disease
Resource: https://amp.pharm.mssm.edu/geneshot/

Genes (25):
C5, MCM4, GTF2I, RRP8, NSD1, NOP14, RPS18, RPL10, ATRX, DKC1, EMG1, FLNA, EIF4A3, TG, CPM, ADAR, RPS19, UTP14A, LMNA, MBP, CUL4B, TCF4, NOC4L, LARP7, UBC

Set: Bowen-Conradi syndrome
